Gene list: MP_BASISPHENOID_BONE_FORAMEN
Species: Mus musculus
Database: MSigDB 2026.2.Mm, Mammalian Phenotype Ontology
Description: the presence of one or more holes in part of the base of the cranium between the basioccipital and the presphenoid, which usually ossifies separately in the embryo or in the young, and becomes a part of the sphenoid in the adult; in many animals it persists as a separate bone between the basioccipital bone and the presphenoidal bone
Exact source: MP:0004463

Members (20):
- Adamts3 (ADAM metallopeptidase with thrombospondin type 1 motif 3)
- Arl6 (ADP-ribosylation factor-like 6)
- Bmp7 (bone morphogenetic protein 7)
- Bmper (BMP-binding endothelial regulator)
- Brd2 (bromodomain containing 2)
- Cdon (cell adhesion associated, oncogene regulated)
- Coro1c (coronin, actin binding protein 1C)
- Dhx35 (DEAH-box helicase 35)
- Gli3 (GLI-Kruppel family member GLI3)
- Gm5544 (predicted gene 5544)
- Hmgxb3 (HMG box domain containing 3)
- Morc2a (microrchidia 2A)
- Nsun2 (NOL1/NOP2/Sun domain family member 2)
- Otx2 (orthodenticle homeobox 2)
- Pkdcc (protein kinase domain containing, cytoplasmic)
- Sh3pxd2a (SH3 and PX domains 2A)
- Smg9 (SMG9 nonsense mediated mRNA decay factor)
- Ssr2 (signal sequence receptor, beta)
- Tcf7l2 (transcription factor 7 like 2, T cell specific, HMG box)
- Tmem107 (transmembrane protein 107)
